Amyloid Plaques
Mus musculus, Rat Genome Database disease ontology annotations

Accumulations of extracellularly deposited AMYLOID FIBRILS within tissues.

Identifier: DOID:9005832
Synonyms: Amyloid Deposit; amyloid deposits; amyloid plaque; Neuritic Plaque; Neuritic Plaques; Senile Plaque
Parent terms: is a Anatomical Pathological Conditions
Evidence codes: IEP expression pattern; ISO sequence orthology

Genes annotated directly (5):
- Psen1 (presenilin 1): ISO from CTD PMID:33096116
- Bche (butyrylcholinesterase): IEP PMID:22157615
- Bdnf (brain derived neurotrophic factor): IEP PMID:15014117
- Maob (monoamine oxidase B): ISO from CTD PMID:7816197
- App (amyloid beta precursor protein): ISO from CTD PMID:19818510
